# MP_ABNORMAL_ORGAN_OF_CORTI_SUPPORTING_CELL_MORPHOLOGY

Organism: Mus musculus
Source: MSigDB 2026.2.Mm, Mammalian Phenotype Ontology

any structural anomaly in the highly differentiated epithelial cells with distinctive morphological features surrounding the hair cells in the organ of Corti; inner hair cells (IHCs) are normally surrounded by (inner and outer) phalangeal cells while OHCs are in contact with Deiters and pillar cells; Hensen cells are positioned further laterally in the organ of Corti

Members (45):
Fgfr1 Slc4a7 Ercc6 Osbpl2 Tub Gfi1 Kcnma1 Mpzl2 Psap Kcnq1 Slc12a2 Pou1f1 Pcdh15 Fbxo2 Atp8b1 Slc26a5 Pou4f3 Sod1 Tmtc4 Hgf Fgf20 Nr2f1 Tubb4b Jag2 Lama2
Pax8 Celsr1 Spry2 Clrn1 Tmc1 Fgfr3 Gata3 Cdkn1b Atp2b2 Tmem43 Gas2 Thrb Ocm Srrm4 Ednrb Cys1 Adgrv1 Espn Usp53 Tbx1

Exact source: MP:0004300
